Organism: Homo sapiens
Source: DGIdb

Targets (4):
- BAZ2B (bromodomain adjacent to zinc finger domain 2B): DTC
- EHMT2 (euchromatic histone lysine methyltransferase 2): DTC
- KDM4A (lysine demethylase 4A): DTC
- L3MBTL1 (L3MBTL histone methyl-lysine binding protein 1): DTC

Compound: 4-METHYL-[1,10]PHENANTHROLINE
